Organism: Macaca mulatta
Source: Gene Ontology annotations
Aspect: molecular function
Evidence codes: IBA biological aspect of ancestor; IEA electronic annotation

Genes annotated directly (2):
- ELAC1 (elaC ribonuclease Z 1): enables, IBA; IEA
- ELAC2 (elaC ribonuclease Z 2): enables, IEA; IBA

GO term: 3'-tRNA processing endoribonuclease activity
Catalysis of the endonucleolytic cleavage of RNA, removing extra 3' nucleotides from tRNA precursor, generating 3' termini of tRNAs. A 3'-hydroxy group is left at the tRNA terminus and a 5'-phosphoryl group is left at the trailer molecule.
Identifier: GO:0042781
Synonyms: 3' tRNA processing endoribonuclease activity; 3' tRNase activity; tRNA 3' endonuclease activity
Parent terms: is a tRNA-specific ribonuclease activity; is a RNA endonuclease activity producing 5'-phosphomonoesters, hydrolytic mechanism
